# Wernicke-Korsakoff syndrome

Organism: Mus musculus
Source: Alliance of Genome Resources disease annotations
Evidence codes: IEA electronic annotation

A nutritional deficiency disease that is characterized by ophthalmoplegia, ataxia, change in mental status and acute onset of severe memory impairment without any dysfunction in intellectual abilities, and has material basis in thiamine deficiency.

Associated genes (2):
- Avp (arginine vasopressin): marker via orthology, IEA based on AVP (Hsa)
- Pomc (pro-opiomelanocortin-alpha): marker via orthology, IEA based on POMC (Hsa)

Identifier: DOID:10915
Synonyms: alcohol-induced encephalopathy; Korsakoff's amnesic syndrome; Korsakoff's psychosis; Korsakoff's syndrome; Korsakoff Psychosis; Korsakoff syndrome
Parent terms: is a thiamine deficiency disease; is a Memory Disorders; is a Alcohol Amnestic Disorder
